# PMC8582123-13073 2021 996 MOESM3 ESM.xlsx-IRF1-HIT IRF1

Organism: Homo sapiens
Source: Enrichr library Rummagene transcription factors
Set type: gene sets mined from supplementary tables of open-access papers
Resource: https://rummagene.com/

Genes (420):
ABCB6, ABCD1, ABCG2, ABHD16A, ACKR4, ACP2, ACSL1, ACSL3, ACSS2, ACY3, ADA, ADAR, ADGRG7, ADM, ALCAM, APOBEC3B, APOBEC3D, APOBEC3F, APOBEC3G, APOBEC3H, APOL1, APOL2, AQP11, ARHGAP17, ARID3A,
ARID3B, ARL5B, ARL9, ASCL2, ASNS, ASPHD2, ATF3, ATL1, ATP11C, B2M, B4GALNT1, B4GALT5, BAK1, BATF, BCO1, BEND7, BIRC3, BLTP3A, BLVRA, BST2, CADPS2, CALCOCO2, CALD1, CALHM5, CAMK1D,
CAMTA1, CASP1, CAST, CASZ1, CBR1, CBR3, CCL5, CCND1, CD226, CD40, CD47, CD74, CDCP1, CDKN2A, CDKN2B, CEBPB, CFB, CHAC1, CIITA, CLIC5, CMPK2, CNKSR3, CNN3, CPEB3, CPT1A,
CSRNP2, CTH, CTIF, CTSO, CUL2, CXCL11, CXCL16, CYLD, CYP1A1, CYP2J2, CYP4F11, CYP4F12, CYP4F2, CYP4V2, DDC, DDIT3, DDX60, DECR1, DEF8, DENND3, DENND5A, DHRS2, DHX58, DNAJB4, DNAJB9,
DNAJC1, DNPEP, DPP4, DPYD, DRAM1, DSC2, DSE, DUSP1, DUSP5, DYNC1H1, EFEMP2, EFR3A, EIF4E3, ENTREP3, EPSTI1, ERAP1, ERN1, FAM241A, FAS, FAT3, FBXO7, FCGR2A, FHIP2A, FOXC1, FOXO3,
FRMD3, G6PD, GALT, GAS6, GBP1, GBP2, GBP3, GCH1, GCKR, GCLC, GCLM, GCNT2, GCNT3, GDAP1L1, GDF15, GJB2, GLIPR2, GLRX, GLS, GNA13, GRB10, GSDMD, HELZ2, HEY2, HFE,
HIC2, HIVEP1, HLA-DOB, HLA-DRA, HMGCS1, HS6ST1, IDO1, IFI30, IFI35, IFI44, IFI44L, IFIH1, IFIT1, IFIT1B, IFIT2, IFIT3, IFITM2, IFITM3, IFRD1, IFT172, IFT38, IL12A, IL15, IL15RA, IL18BP,
IL18R1, IL7, ILRUN, IRF1, ISG15, ISG20, ITPKA, ITPRIP, JADE2, JAK2, JDP2, KIAA0040, KLF11, KLF4, KLHDC7B, KPNA7, L3HYPDH, LAMA3, LAMB1, LAMP2, LAMP3, LAP3, LGALS9, LGALS9B, LGALS9C,
LMO2, LMO7, LPIN1, LSS, LYSMD2, MAFG, MAP2, MAP3K14, MAP4K5, MBOAT1, MCUB, MDK, ME1, MICA, MICB, MNDA, MOB3C, MOCOS, MOV10, MPPE1, MR1, MSMO1, MT1X, MT2A, MTAP,
MUC13, MUC16, MX1, MX2, MYCBP2, MYH14, MYOM1, N4BP2L1, NCALD, NCOA7, NEU1, NEXN, NFKBIA, NHS, NIBAN1, NMI, NMUR2, NOD1, NPC1, NPC2, NR2C2, NT5C3A, NTN4, NUB1, NUCB2,
NUPR1, OAS1, OAS2, OASL, OGFR, OPTN, OSBPL10, OSGIN1, PALLD, PANX2, PARP10, PARP12, PARP14, PARP3, PARP8, PARP9, PCGF5, PCK2, PDGFB, PHF11, PIGR, PIK3AP1, PIM1, PIP5K1B, PITX2,
PJA1, PKIB, PLA1A, PLAC8, PLAUR, PLCH1, PLEKHA4, PLEKHF1, PMAIP1, PML, PRDM1, PRKCQ, PRKD2, PRRG4, PSMB10, PSMB8, PSMB9, PSME1, PSME2, PTPN13, PTPRR, PYCARD, PYHIN1, RAB43, RAB8B,
RABGAP1L, RALGPS1, RASGRP3, RBCK1, RCAN1, RCN1, RENBP, RGS16, RIGI, RIIAD1, RMC1, RNASE1, RNF114, RNF213, RNF24, ROBO3, RP2, RRAGC, RSAD2, RTP4, RUFY4, S1PR2, SAT1, SC5D, SCPEP1,
SDCBP2, SELENBP1, SEPTIN4, SERPINE1, SETX, SH2B3, SHFL, SIX4, SLC15A3, SLC16A4, SLC25A22, SLC25A28, SLC2A12, SLC2A13, SLC2A5, SLC3A2, SLC45A4, SLC51A, SLC6A9, SLCO1B1, SLCO1B3, SLCO1B7, SMIM14, SOCS1, SP100,
SP110, SP140, SP140L, SPSB1, SPTA1, SPTLC3, SQOR, SRXN1, SSPN, STAT1, STIM2, SYNPO, TAP1, TAP2, TAPBP, TAPBPL, TBC1D19, TBX3, TCIRG1, TENT5A, TENT5C, TFAP2A, TIPE3, TLE4, TLR3,
TMEM131L, TMEM132A, TMEM140, TMEM191B, TMEM191C, TMEM268, TMPRSS3, TNFRSF14, TNFRSF1B, TNFSF10, TNFSF13B, TNFSF9, TOX3, TPK1, TRAFD1, TRANK1, TRIB3, TRIM21, TRIM31, TRIM38, TRIM56, TRIP6, TXNRD1, TYMP, UBA7,
UBD, UBE2L6, UBR2, UGDH, UGT1A6, USP18, USP41P, USP42, VAMP5, VASH2, VPS54, WARS1, WASHC4, XAF1, XRN1, ZC3HAV1, ZFYVE26, ZNF296, ZNF618, ZNFX1

Study: PMC8582123
